Organism: Danio rerio
Source: ZFIN single-gene phenotypes, by affected structure or process
Aspect: biological process

Genes whose perturbation gives this phenotype (2):
- abcb11b (ATP binding cassette subfamily B member 11b): (decreased occurrence) abcb11b<ci200/ci200> ZDB-PUB-171102-4
- vps51 (VPS51 subunit of GARP complex): (disrupted) vps51<p9emcf/p9emcf> ZDB-PUB-111021-6

Phenotype: bile acid secretion
The regulated release of bile acid, composed of any of a group of steroid carboxylic acids occurring in bile, by a cell or a tissue.
Identifier: GO:0032782
Parent terms: is a monocarboxylic acid transport; is a acid secretion
